GDP-mannose biosynthesis
Homo sapiens, Biocyc, Enrichment Map gene sets

Identifier: PWY-5659

Genes (6):
GMPPA, GPI, MPI, GMPPB, PMM1, PMM2
